Organism: Arabidopsis thaliana
Source: Gene Ontology annotations
Aspect: biological process
Evidence codes: IDA direct assay

Genes annotated directly (1):
- EXO70E2 (exocyst subunit exo70 family protein E2): involved in, IDA PMID:24307681

GO term: positive regulation of extracellular exosome assembly
Any process that activates or increases the frequency, rate or extent of extracellular vesicular exosome assembly.
Identifier: GO:1903553
Synonyms: up regulation of extracellular vesicular exosome assembly; up-regulation of extracellular vesicular exosome assembly; upregulation of extracellular vesicular exosome assembly
Parent terms: is a positive regulation of organelle assembly; is a regulation of extracellular exosome assembly
Regulates: positively regulates extracellular exosome assembly
